Multifocal choroiditis
Homo sapiens, Enrichr library Rare Diseases AutoRIF Gene Lists

Set type: genes associated with a disease
Resource: https://amp.pharm.mssm.edu/geneshot/

Genes (36):
- BCR (BCR activator of RhoGEF and GTPase)
- POLE (DNA polymerase epsilon, catalytic subunit)
- HLA-A (major histocompatibility complex, class I, A)
- KY (kyphoscoliosis peptidase)
- HTRA1 (HtrA serine peptidase 1)
- POR (cytochrome p450 oxidoreductase)
- CD4 (CD4 molecule)
- LTA (lymphotoxin alpha)
- TNF (tumor necrosis factor)
- NOD2 (nucleotide binding oligomerization domain containing 2)
- ACE (angiotensin I converting enzyme)
- FAS (Fas cell surface death receptor)
- SRF (serum response factor)
- C5 (complement C5)
- CFH (complement factor H)
- FH (fumarate hydratase)
- NODAL (nodal growth differentiation factor)
- TST (thiosulfate sulfurtransferase)
- STAT3 (signal transducer and activator of transcription 3)
- ARMS2 (age-related maculopathy susceptibility 2)
- PALM (paralemmin)
- VEGFA (vascular endothelial growth factor A)
- DCN (decorin)
- ABO (ABO, alpha 1-3-N-acetylgalactosaminyltransferase and alpha 1-3-galactosyltransferase)
- IL10 (interleukin 10)
- GALE (UDP-galactose-4-epimerase)
- HP (haptoglobin)
- AMN (amnion associated transmembrane protein)
- MEFV (MEFV innate immunity regulator, pyrin)
- HLA-B (major histocompatibility complex, class I, B)
- STAR (steroidogenic acute regulatory protein)
- FASLG (Fas ligand)
- RPE (ribulose-5-phosphate-3-epimerase)
- MSC (musculin)
- ERG (ETS transcription factor ERG)
- CD68 (CD68 molecule)
